RP5-1184F4.5
Homo sapiens, miEAA, NPInter mature

microRNAs (8):
- hsa-miR-125a-3p
- hsa-miR-125b-5p
- hsa-miR-34a-3p
- hsa-miR-34c-5p
- hsa-miR-431-5p
- hsa-miR-4319
- hsa-miR-449a
- hsa-miR-449b-3p
